# SAA1

Organism: Homo sapiens
Source: Harmonizome dataset Guide to Pharmacology Protein Ligands of Receptors
Set type: ligand (protein)
Association: receptor-ligand (protein) associations by expert curation
Measurement: association by literature curation

serum amyloid A1. This gene encodes a member of the serum amyloid A family of apolipoproteins. The encoded protein is a major acute phase protein that is highly expressed in response to inflammation and tissue injury. This protein also plays an important role in HDL metabolism and cholesterol homeostasis. High levels of this protein are associated with chronic inflammatory diseases including atherosclerosis, rheumatoid arthritis, Alzheimer's disease and Crohn's disease. This protein may also be a potential biomarker for certain tumors. Alternate splicing results in multiple transcript variants that encode the same protein. A pseudogene of this gene is found on chromosome 11.[provided by RefSeq, Jun 2012] (NCBI Entrez Gene Database, 6288)

Genes (1):
FPR2

Link: http://www.guidetopharmacology.org/GRAC/LigandDisplayForward?ligandId=6288
